# Bbc3

Organism: Mus musculus
Source: miEAA, NPInter mature

microRNAs (15):
- mmu-miR-149-5p
- mmu-miR-1961
- mmu-miR-223-3p
- mmu-miR-24-1-5p
- mmu-miR-3099-3p
- mmu-miR-5124b
- mmu-miR-6240
- mmu-miR-6361
- mmu-miR-6369
- mmu-miR-6410
- mmu-miR-6413
- mmu-miR-665-3p
- mmu-miR-666-3p
- mmu-miR-709
- mmu-miR-719
